Organism: Homo sapiens
Source: miEAA, miRPathDB GO Biological process mature

microRNAs (167):
hsa-let-7a-5p, hsa-let-7b-5p, hsa-let-7c-3p, hsa-let-7c-5p, hsa-miR-1-3p, hsa-miR-100-5p, hsa-miR-101-3p, hsa-miR-101-5p, hsa-miR-103a-3p, hsa-miR-106a-5p, hsa-miR-106b-5p, hsa-miR-107, hsa-miR-1181, hsa-miR-1233-5p, hsa-miR-124-3p, hsa-miR-1255a, hsa-miR-1255b-5p, hsa-miR-125a-5p, hsa-miR-125b-5p, hsa-miR-126-3p, hsa-miR-128-3p, hsa-miR-130a-3p, hsa-miR-130b-3p, hsa-miR-132-3p, hsa-miR-133a-3p,
hsa-miR-133b, hsa-miR-1343-5p, hsa-miR-138-5p, hsa-miR-140-5p, hsa-miR-141-3p, hsa-miR-142-3p, hsa-miR-144-3p, hsa-miR-145-5p, hsa-miR-146a-5p, hsa-miR-1471, hsa-miR-148a-3p, hsa-miR-149-5p, hsa-miR-152-3p, hsa-miR-155-5p, hsa-miR-15a-5p, hsa-miR-15b-5p, hsa-miR-16-5p, hsa-miR-17-3p, hsa-miR-17-5p, hsa-miR-181a-5p, hsa-miR-181b-5p, hsa-miR-181c-5p, hsa-miR-182-5p, hsa-miR-183-5p, hsa-miR-184,
hsa-miR-185-5p, hsa-miR-186-5p, hsa-miR-18a-5p, hsa-miR-193b-3p, hsa-miR-194-5p, hsa-miR-195-5p, hsa-miR-196b-5p, hsa-miR-199a-3p, hsa-miR-199a-5p, hsa-miR-19a-3p, hsa-miR-19b-3p, hsa-miR-200a-3p, hsa-miR-200b-3p, hsa-miR-200c-3p, hsa-miR-203a-3p, hsa-miR-204-5p, hsa-miR-205-5p, hsa-miR-206, hsa-miR-20a-5p, hsa-miR-21-5p, hsa-miR-214-3p, hsa-miR-218-5p, hsa-miR-22-3p, hsa-miR-221-3p, hsa-miR-222-3p,
hsa-miR-223-3p, hsa-miR-224-5p, hsa-miR-24-3p, hsa-miR-25-3p, hsa-miR-26a-5p, hsa-miR-26b-5p, hsa-miR-27a-3p, hsa-miR-27b-3p, hsa-miR-29a-3p, hsa-miR-29b-3p, hsa-miR-30a-3p, hsa-miR-30a-5p, hsa-miR-30c-5p, hsa-miR-31-5p, hsa-miR-3150a-3p, hsa-miR-3175, hsa-miR-3201, hsa-miR-320c, hsa-miR-331-3p, hsa-miR-34a-3p, hsa-miR-34a-5p, hsa-miR-34c-3p, hsa-miR-34c-5p, hsa-miR-3616-3p, hsa-miR-369-3p,
hsa-miR-376c-3p, hsa-miR-378a-3p, hsa-miR-410-3p, hsa-miR-423-3p, hsa-miR-424-5p, hsa-miR-4260, hsa-miR-4278, hsa-miR-429, hsa-miR-4328, hsa-miR-4447, hsa-miR-4464, hsa-miR-4472, hsa-miR-448, hsa-miR-4495, hsa-miR-449a, hsa-miR-451a, hsa-miR-4526, hsa-miR-4667-5p, hsa-miR-4700-5p, hsa-miR-4716-3p, hsa-miR-4720-3p, hsa-miR-4723-5p, hsa-miR-4748, hsa-miR-4791, hsa-miR-484,
hsa-miR-486-3p, hsa-miR-487b-3p, hsa-miR-488-5p, hsa-miR-494-3p, hsa-miR-495-3p, hsa-miR-497-5p, hsa-miR-503-5p, hsa-miR-518c-3p, hsa-miR-519a-3p, hsa-miR-5572, hsa-miR-574-3p, hsa-miR-582-5p, hsa-miR-590-5p, hsa-miR-6073, hsa-miR-6076, hsa-miR-615-3p, hsa-miR-625-3p, hsa-miR-625-5p, hsa-miR-630, hsa-miR-641, hsa-miR-646, hsa-miR-6740-5p, hsa-miR-6756-5p, hsa-miR-6763-5p, hsa-miR-6766-5p,
hsa-miR-6789-5p, hsa-miR-6797-3p, hsa-miR-6805-5p, hsa-miR-6838-5p, hsa-miR-6870-5p, hsa-miR-7-5p, hsa-miR-7111-5p, hsa-miR-744-5p, hsa-miR-8089, hsa-miR-892b, hsa-miR-9-5p, hsa-miR-92a-2-5p, hsa-miR-92a-3p, hsa-miR-92b-3p, hsa-miR-93-5p, hsa-miR-939-5p, hsa-miR-96-5p

microRNA set: regulation of cellular protein metabolic process
